Organism: Homo sapiens
Source: ChEA3, Enrichr query co-occurrence library
Content: the 300 genes that most often appear with the factor in gene lists submitted for enrichment analysis

Co-occurring genes (299):
EGR1, ZNF227, NCOA3, ZNF224, ZNF180, ZNF226, ZNF234, POLR1G, LRIG1, ZNF260, POLR1B, ZNF223, AURKB, ZNF222, FEM1C, RNF141, ZNF155, COLEC11, ZNF235, ZNF302, SRCAP, GNPDA1, ZNF551, FOS, ZNF776,
PXDN, ZNF184, ZNF221, ZNF567, ZNF112, ZNF585B, ZNF615, ZNF283, HNRNPU, HHAT, SERPINB8, ZNF136, ZNF134, ZNF614, TMPO, THBS1, ZNF616, ZNF160, SOX4, ZNF571, ZNF468, ZNF701, CHD6, LCOR, ZNF304,
ZNF780B, ZNF83, MELTF, ZNF268, ZNF320, FAM13B, ZNF627, SGK1, IFRD1, EFNA2, HOOK2, ZNF420, JUN, ZNF569, USP1, ZFP30, ZNF284, ZNF211, PDPK1, ZNF91, ZNF845, FGFR1, PIK3R1, ADD3, CTDSP2,
PLPPR3, CREBZF, BCLAF1, ZNF585A, PIGU, SMC4, PKN1, ZNF432, ZNF248, SAMD9, ID3, DHX8, ZNF780A, ZNF772, ZFP82, ZNF404, ID1, TRAF3, DUSP5, ZNF480, ZNF416, ZNF529, POPDC1, ARID5B, ZNF765,
PRNP, CHD1, ZNF175, ZNF329, RAB11FIP2, HECA, ZKSCAN5, HMGCS1, ZNF566, ZNF419, ZNF611, RAPGEF2, ID2, NRIP1, ADAMTS1, ZNF107, ZNF28, FZD9, CLK4, ZNF544, WAPL, ZNF548, ZNF426, ADNP, ZNF292,
ZFP14, CHD9, SMCHD1, SLC26A2, ZNF239, ZNF573, ZZZ3, BHLHE40, MLF2, FAT1, BRWD1, ZNF266, CCNE2, DLEC1, SMIM29, ZNF33B, ZNF146, CREB1, HOOK1, CELSR1, WDR36, KIF20B, RESF1, AHCTF1, ZMAT3,
ZNF35, SIRT1, SKP2, ZNF510, ZNF649, CARD8, DHX15, EPRS1, TXNIP, SMC2, IRF1, BRCA1, PLAUR, E2F8, DDX21, ZSCAN12, ENC1, POLR2D, ZNF189, ZNF606, ZNF790, ZNF345, ZNF430, STAT1, MKI67,
CCND1, VCAN, TASOR, ZNF607, ZNF568, CCN1, ZNF200, ZNF689, ITM2C, RIOK2, NR3C1, MRPL36, OXR1, SLC38A2, APC, PMAIP1, ZNF347, BBS10, MCM10, ZNF813, RGS2, CDC7, CADPS2, PMEPA1, BCOR,
RASA1, LIMA1, ARL4C, GDF15, ASPM, BAZ2B, MAP4K5, CKAP2, BPTF, ANKRD46, KLF10, CDC42EP3, CYP1B1, CEMIP2, ZNF675, ZNF850, USP37, JAG1, TIA1, DUSP4, SPAG9, DCBLD2, KMT5B, ZNF280D, ZNF30,
ZNF37A, ZNF43, PPIP5K2, RFWD3, NAMPT, GTPBP4, HSPA13, ABCB1, IFIT1, ZNF12, ZNF229, ZNF549, ZNF570, DST, CCNT2, IVNS1ABP, ITPR1, IRS2, DPYSL2, RMI1, PBRM1, SCAF11, MRTFB, DCP2, CEP192,
ANXA1, ZNF451, ZNF17, ZNF700, KLF12, BCL2, VSIG2, ZMYM1, JMJD1C, ARID4A, RANBP6, NOC3L, REV1, MGAM, VAV3, APAF1, HSPA4, LMO7, SOS1, SPAST, ZNF14, ZNF281, ZNF708, ZNF350, ZNF264,
ZNF443, KLHL27, KRCC1, PCF11, DDX60, DUSP6, ZFP62, APPBP2, PPM1D, ARHGEF3, TCF7L2, KIF11, IFIT2, IFIT3, ZNF267, ZNF181, ZKSCAN1, CD44, GARRE1, PIKFYVE, IFI44, CDK6, CHEK2, PDS5B

Transcription factor: ZNF45 (zinc finger protein 45)
